Organism: Caenorhabditis elegans
Source: WormEnrichr library Phenotypes WormBase 2018
Set type: genes associated with a phenotype

Genes (41):
acy-4, ceh-20, che-10, che-3, cogc-1, daf-10, daf-12, daf-6, die-1, dpy-30, egl-19, egl-4, egl-45, egl-5, F59G1.10, F59G1.12, F59G1.13, F59G1.4, fasn-1, goa-1, let-60, lin-1, lin-11, lin-12, lin-13,
lin-15A, lin-15B, lin-17, lin-25, lin-26, lin-31, lin-32, lin-4, mab-31, osm-5, phm-2, rnt-1, unc-20, unc-45, unc-55, vab-3

Gene set: male mating defective WBPhenotype:0001414
